Organism: Homo sapiens
Source: Enrichr library GO Cellular Component 2026
Set type: genes annotated to a Gene Ontology cellular component
Resource: http://www.geneontology.org/

Genes (320):
ADCY10, ADCY3, ADCY5, AHI1, AKAP4, ALPK1, ANKS3, ANO3, ANXA1, ARL13A, ARL13B, ARL2, ARL3, ARL6, ATP6V1D, BBIP1, BBS1, BBS2, BBS4, BBS5, BBS7, BBS9, BEST2, BRWD1, C1orf87,
CABS1, CABYR, CADPS2, CAMSAP3, CASK, CATSPERB, CATSPERG, CBL, CCDC17, CCDC181, CCDC39, CCDC40, CCDC66, CCSAP, CEP104, CEP19, CEP20, CEP41, CEP89, CFAP100, CFAP126, CFAP161, CFAP20, CFAP206, CFAP221,
CFAP251, CFAP300, CFAP45, CFAP47, CFAP53, CFAP57, CFAP61, CFAP68, CFAP69, CFAP70, CFAP73, CFAP77, CFAP91, CILK1, CIMIP1, CIMIP5, CKAP2, CLXN, CNGA2, CNGA4, CNGB1, CSNK1A1, CSPP1, CYB5D1, CYRIB,
CYS1, DAAM1, DAW1, DCDC2, DLEC1, DNAAF11, DNAAF5, DNAH11, DNAH2, DNAH5, DNAH7, DNAH9, DNAI1, DNAI4, DNAI7, DNAJB13, DNALI1, DRC3, DRC4, DRC7, DRC9, DRD1, DRD2, DRD5, DYDC1,
DYNC2H1, DYNC2I1, DYNC2I2, DYNC2LI1, DYNLL1, DYNLL2, DYNLRB1, DYNLRB2, DYNLT1, DYNLT2B, DYNLT3, EFCAB7, EHD1, EHD3, ELMOD1, ELMOD3, ENKD1, ERICH3, EVC, EVC2, FANK1, FFAR4, FHDC1, FLCN, FUZ,
GALR2, GALR3, GLI2, GLI3, GPR157, GPR161, GPR19, GPR45, GPR83, GPR88, GRIN2B, GRK2, GUCA1B, HAVCR1, HHIP, HOATZ, HTR7, HYDIN, HYLS1, IFT122, IFT140, IFT172, IFT20, IFT22, IFT25,
IFT27, IFT38, IFT43, IFT46, IFT52, IFT54, IFT56, IFT57, IFT70B, IFT74, IFT80, IFT81, IFT88, INPP5E, INTU, INVS, IQCB1, IQCE, IQUB, KATNIP, KIAA1671, KIF12, KIF17, KIF19, KIF27,
KIF3A, KIF3B, KIF3C, KIF7, KIFAP3, KISS1R, KLHL4, LCA5, LZTFL1, MACIR, MAK, MAP4, MCHR1, MICALL1, MKKS, MLF1, MNS1, MOK, MOSMO, NEK5, NEK8, NME5, NME7, NPFFR1, NPHP1,
NPHP3, NPHP4, NPY2R, NRCAM, OCRL, ODAD1, ODAD2, ODAD3, ODAD4, ODF2, OFD1, OXCT2, P2RY1, PAFAH1B1, PCARE, PCM1, PDE4C, PDE6D, PDGFRA, PDZD7, PKD1, PKD1L1, PKD2, PKD2L1, PKHD1,
PRLHR, PROM1, PROM2, PTCH1, RAB10, RAB11A, RAB14, RAB15, RAB8A, RHO, RILPL1, RILPL2, ROPN1, ROPN1B, ROPN1L, RP2, RPGR, RPGRIP1, RPGRIP1L, RRP7A, RSPH1, RSPH10B, RSPH10B2, RSPH14, RSPH3,
RSPH4A, RSPH9, SAXO1, SCNN1A, SEL1L2, SEPTIN2, SEPTIN7, SEPTIN9, SHANK2, SHANK3, SMO, SORD, SPA17, SPAG8, SPEF2, SSTR3, TAS2R43, TBC1D30, TCTN2, TCTN3, TEDC1, TEDC2, TMEM138, TMEM17, TMEM216,
TMEM231, TMEM237, TMEM67, TNPO1, TOGARAM1, TOGARAM2, TRPV3, TRPV4, TSGA10, TSSK1B, TTC21B, TTC23, TTC8, TTLL3, TTLL6, TTLL8, TUB, TUBA1A, TUBA1B, TUBA1C, TUBA3C, TUBA3D, TUBA4A, TUBB, TUBB1,
TUBB2A, TUBB2B, TUBB3, TUBB4A, TUBB8, TULP1, TULP2, TULP3, TXNDC15, UBXN10, UMOD, UNC119B, USH1C, USP9X, WDPCP, WDR11, WDR19, WDR35, WDR54, WHRN

Set: Cilium (GO:0005929)
